Relations of Homo sapiens KPNA6 in curated interaction databases, through Pathway Commons

KPNA6 interacts with ACTC1 (BioGRID) [PMID 30890647]; AK6 (HPRD) [PMID 16713569]; ALKBH5 (BioGRID) [PMID 35271311]; ANKRD11 (IntAct/BioGRID) [PMID 32296183]; ANP32A (IntAct/BioGRID/HPRD) [PMID 16713569, 35271311]; ANP32B (IntAct/BioGRID) [PMID 32296183, 35271311]; ANP32E (BioGRID) [PMID 33961781, 35271311]; ARK2N (BioGRID) [PMID 24981860]; ARMC8 (BioGRID) [PMID 29911972]; ARNT (BioGRID) [PMID 18187047]; BAP1 (BioGRID) [PMID 35446349]; BCOR (BioGRID) [PMID 30396568]; BIRC3 (BioGRID) [PMID 30948266]; BRCA1 (HPRD) [PMID 8955125]; BZW1 (BioGRID) [PMID 35831314]; CACUL1 (BioGRID) [PMID 35271311]; CARD19 (BioGRID) [PMID 36056146]; CBX1 (IntAct/BioGRID) [PMID 27705803]; CBX3 (IntAct/BioGRID) [PMID 27705803]; CCNF (BioGRID) [PMID 33729478, 36114006]; CD2BP2 (BioGRID) [PMID 28561026]; CDC34 (BioGRID) [PMID 29564676]; CDK2AP1 (IntAct/BioGRID) [PMID 26496610]; CDK2AP2 (BioGRID) [PMID 33283408]; CDKN1B (IntAct/BioGRID) [PMID 22770219].
KPNA6 interacts with CENPA (BioGRID) [PMID 34079125]; CENPU (IntAct/BioGRID) [PMID 26496610]; CFTR (IntAct/BioGRID) [PMID 26618866, 36012204]; CHD4 (BioGRID) [PMID 21555454, 28977666]; CHD8 (IntAct/BioGRID) [PMID 26496610, 35271311]; CHMP4B (IntAct/BioGRID) [PMID 26496610]; CLEC16A (BioGRID) [PMID 36538041]; CLK3 (IntAct/BioGRID) [PMID 32707033]; COPS2 (BioGRID) [PMID 35831314]; COPS3 (BioGRID) [PMID 35831314]; COPS5 (BioGRID) [PMID 31950832]; CREBBP (BioGRID) [PMID 10801418]; CSE1L (IntAct/HPRD) [PMID 10523667]; CTDSPL2 (BioGRID) [PMID 35021089]; CUL3 (IntAct/BioGRID) [PMID 21145461, 35563538]; DCPS (IntAct/BioGRID) [PMID 32296183]; DYRK1A (IntAct) [PMID 35914814]; EFTUD2 (BioGRID) [PMID 28515276]; ELAVL1 (BioGRID) [PMID 19322201]; EPAS1 (BioGRID) [PMID 18187047]; EXOSC4 (BioGRID) [PMID 26344197]; FAM90A1 (IntAct/BioGRID) [PMID 32296183]; FAS (BioGRID) [PMID 34917906]; FBL (BioGRID) [PMID 26344197]; FOXE1 (BioGRID) [PMID 25609649].
KPNA6 interacts with FRG1BP (BioGRID) [PMID 25416956]; G3BP1 (IntAct/BioGRID) [PMID 26777405, 34901782]; GABARAPL2 (IntAct) [PMID 17353931]; GATA4 (BioGRID) [PMID 35182466]; GEMIN2 (IntAct/BioGRID) [PMID 32296183]; GFPT1 (BioGRID) [PMID 22863883]; H2AC4 (BioGRID) [PMID 27248496]; H2AC8 (BioGRID) [PMID 27248496]; HAPSTR1 (BioGRID) [PMID 35776542]; HASPIN (IntAct/BioGRID) [PMID 26496610]; HDAC1 (IntAct/BioGRID) [PMID 23752268, 26344197, 35271311]; HDAC2 (BioGRID) [PMID 35271311]; HIF1A (BioGRID) [PMID 18187047, 19788888]; HMGB1 (BioGRID) [PMID 26344197]; IKBKG (BioGRID) [PMID 26060253]; IL1A (IntAct/BioGRID) [PMID 25910212]; ILF3 (BioGRID) [PMID 35271311]; IPO5 (BioGRID) [PMID 26344197]; IRF3 (IntAct/BioGRID) [PMID 34950606]; JRK (IntAct/BioGRID) [PMID 32296183]; KAT5 (IntAct/BioGRID) [PMID 32296183]; KBTBD4 (IntAct/BioGRID) [PMID 28514442, 33961781, 35379950]; KEAP1 (BioGRID) [PMID 21383067]; KLHL7 (BioGRID) [PMID 35271311]; KPNA1 (BioGRID) [PMID 24981860, 33961781, 35271311].
KPNA6 interacts with KPNA2 (BioGRID) [PMID 22863883, 26344197]; KPNA3 (BioGRID) [PMID 22863883, 35831314]; KPNA4 (IntAct) [PMID 33060197]; KPNA5 (IntAct) [PMID 22810585, 25158218]; KPNB1 (IntAct/BioGRID/HPRD) [PMID 10523667, 22939629, 26496610, 35271311, 35831314]; LARP7 (IntAct/BioGRID) [PMID 18281698, 29845934]; LIN28A (IntAct) [PMID 34816099]; LMBR1L (BioGRID) [PMID 31073040]; LMNA (IntAct/BioGRID) [PMID 22863883, 24623722, 28514442, 29568061, 32344865, 35271311]; LMNB1 (IntAct/BioGRID) [PMID 32296183, 35271311]; LYAR (IntAct/BioGRID) [PMID 17353931, 33961781]; MAGED1 (IntAct/BioGRID) [PMID 32296183]; MAP1B (BioGRID) [PMID 35831314]; MAP1LC3B (BioGRID) [PMID 33545068]; MAPT (IntAct) [PMID 35063084]; MCM2 (BioGRID) [PMID 25963833]; MDM2 (BioGRID) [PMID 28196907]; MEAF6 (IntAct/BioGRID) [PMID 28514442]; MEPCE (BioGRID) [PMID 17643375, 29845934]; METTL16 (BioGRID) [PMID 26472760]; MORF4L1 (BioGRID) [PMID 26344197]; MORF4L2 (BioGRID) [PMID 26344197]; MTHFR (BioGRID) [PMID 24981860]; NAF1 (IntAct/BioGRID) [PMID 26496610]; NCBP1 (IntAct/BioGRID) [PMID 32960270, 35271311].
KPNA6 interacts with NCBP2 (IntAct/BioGRID) [PMID 26496610, 32960270]; NCBP3 (IntAct) [PMID 26382858]; NLRC5 (IntAct) [PMID 34782627]; NMNAT1 (IntAct/BioGRID) [PMID 32296183]; NONO (BioGRID) [PMID 35271311]; NOP2 (IntAct/BioGRID) [PMID 25416956]; NOP56 (BioGRID) [PMID 26344197, 33961781]; NOP58 (BioGRID) [PMID 26344197, 35271311]; NR2C2 (BioGRID) [PMID 30463901]; NR4A1 (BioGRID) [PMID 33087562]; NT5C2 (BioGRID) [PMID 35831314]; NTRK1 (BioGRID) [PMID 25921289]; NUP153 (IntAct/BioGRID) [PMID 26496610, 35271311]; NUP50 (IntAct/BioGRID) [PMID 25416956, 26186194, 28514442, 32296183, 33961781, 35271311]; NUPR1 (BioGRID) [PMID 32780723]; OGT (BioGRID) [PMID 32994395]; PHB2 (BioGRID) [PMID 26052702]; PLEKHA4 (BioGRID) [PMID 31091453]; POLR1E (BioGRID) [PMID 35271311]; POLR3C (IntAct/BioGRID) [PMID 32296183]; POM121 (IntAct/BioGRID) [PMID 32296183]; POM121C (BioGRID) [PMID 32296183]; POU6F2 (IntAct/BioGRID) [PMID 32296183]; PPM1D (IntAct/BioGRID) [PMID 28330616]; PPM1G (BioGRID) [PMID 24981860].
KPNA6 interacts with PPP1CC (BioGRID) [PMID 30344098]; PRKAR2A (BioGRID) [PMID 22863883]; PRKN (BioGRID) [PMID 35256949, 35509820]; PRMT1 (BioGRID) [PMID 26344197]; PSMC2 (BioGRID) [PMID 26344197]; PSPC1 (BioGRID) [PMID 35271311]; PTPN2 (IntAct/BioGRID) [PMID 27432908, 27880917, 28675297]; RAC1 (IntAct/BioGRID) [PMID 20936779]; RAMAC (BioGRID) [PMID 35271311]; RAN (IntAct/BioGRID) [PMID 10523667, 26344197]; RANBP6 (BioGRID) [PMID 26344197]; RBBP4 (IntAct/BioGRID) [PMID 27705803]; RBBP7 (IntAct/BioGRID) [PMID 27705803]; RECQL4 (BioGRID) [PMID 29229926]; RELA (BioGRID) [PMID 27609421]; RELB (IntAct/DIP/BioGRID/HPRD) [PMID 14743216, 27609421]; RNMT (IntAct/BioGRID) [PMID 28514442, 32296183, 33961781, 35271311]; RPL11 (BioGRID) [PMID 26344197]; SF1 (IntAct) [PMID 26420826]; SIRT1 (BioGRID) [PMID 24981860]; SIRT6 (BioGRID) [PMID 34244565]; SKP2 (IntAct/BioGRID) [PMID 19270695, 22770219]; SMARCB1 (IntAct/BioGRID) [PMID 27229929]; SNRNP200 (BioGRID) [PMID 35831314]; SNRNP40 (BioGRID) [PMID 37689310].
KPNA6 interacts with SP110 (IntAct/BioGRID) [PMID 24981860]; SPOP (IntAct/BioGRID) [PMID 17353931, 32905556]; SREK1IP1 (IntAct/BioGRID) [PMID 28514442, 33961781]; STAT1 (IntAct/HPRD) [PMID 16298512, 26966684]; STAT3 (HPRD) [PMID 16298512]; STIP1 (BioGRID) [PMID 33239621]; SURF2 (IntAct/BioGRID) [PMID 26186194, 28514442]; TADA2B (BioGRID) [PMID 35271311]; TAF9 (IntAct/BioGRID/HPRD) [PMID 16713569, 32296183]; TIPARP (BioGRID) [PMID 35439318]; TNPO1 (BioGRID) [PMID 35831314]; TRIM28 (BioGRID) [PMID 29955894]; TRIM33 (BioGRID) [PMID 31753913]; TRIM67 (BioGRID) [PMID 36215168]; TRIP12 (IntAct/BioGRID) [PMID 27705803]; TTC1 (BioGRID) [PMID 22863883]; UBE2O (BioGRID) [PMID 24981860]; UNK (BioGRID) [PMID 25737280]; VARS1 (BioGRID) [PMID 35831314]; VIRMA (BioGRID) [PMID 29507755]; VPS35 (IntAct) [PMID 24980502]; XRN2 (IntAct/BioGRID) [PMID 24778252, 34591612]; ZBTB34 (IntAct) [PMID 37650557]; ZNF131 (BioGRID) [PMID 17306895]; ZRANB1 (BioGRID) [PMID 35944360].
KPNA6 is in a complex with KPNB1 (IntAct) [PMID 10523667, 14681455, 20818336, 26173234].